Organism: Homo sapiens
Source: miEAA, NPInter mature

microRNAs (1):
hsa-miR-106a-3p

microRNA set: RP5-968P14.2
